GO term: regulation of cilium assembly
Species: Canis lupus familiaris
Database: Gene Ontology annotations
Description: Any process that modulates the frequency, rate or extent of cilium assembly.
Identifier: GO:1902017
Synonyms: regulation of ciliogenesis
Parent terms: is a regulation of plasma membrane bounded cell projection assembly; is a regulation of organelle assembly
Regulates: regulates cilium assembly
Child terms with annotated genes: positive regulation of cilium assembly (21); negative regulation of cilium assembly (18); regulation of non-motile cilium assembly (4); regulation of motile cilium assembly (4)
Aspect: biological process
Evidence codes: IBA biological aspect of ancestor; IEA electronic annotation; ISS sequence or structural similarity

Genes annotated directly (4):
- DCDC2 (doublecortin domain containing 2): involved in, IBA; IEA
- RAB11A (RAB11A, member RAS oncogene family): involved in, ISS; IEA
- SYNE1 (spectrin repeat containing nuclear envelope protein 1): involved in, IBA
- SYNE2 (spectrin repeat containing nuclear envelope protein 2): involved in, IBA

Genes annotated directly: involved in, IEA (16):
- ATG3 (autophagy related 3)
- ATG5 (autophagy related 5)
- CNTROB (centrobin, centriole duplication and spindle assembly protein)
- DYNC2LI1 (dynein cytoplasmic 2 light intermediate chain 1)
- DYNLT2B (dynein light chain Tctex-type 2B)
- IFT140 (intraflagellar transport 140)
- IFT20 (intraflagellar transport 20)
- IFT88 (intraflagellar transport 88)
- MAPK15 (mitogen-activated protein kinase 15)
- MCIDAS (multiciliate differentiation and DNA synthesis associated cell cycle protein)
- ODAD3 (outer dynein arm docking complex subunit 3)
- ODF2 (outer dense fiber of sperm tails 2)
- ODF2L (outer dense fiber of sperm tails 2 like)
- RAB11FIP3 (RAB11 family interacting protein 3)
- RABEP2 (rabaptin, RAB GTPase binding effector protein 2)
- SDCCAG8 (SHH signaling and ciliogenesis regulator SDCCAG8)

Further genes annotated to more specific terms (35):
- ARHGAP35 (Rho GTPase activating protein 35)
- CCDC88A (coiled-coil domain containing 88A)
- CCP110 (centriolar coiled-coil protein 110)
- CEP135 (centrosomal protein 135)
- CEP97 (centrosomal protein 97)
- CROCC (ciliary rootlet coiled-coil, rootletin)
- ENTR1 (endosome associated trafficking regulator 1)
- EVI5L (ecotropic viral integration site 5 like)
- GDI2 (GDP dissociation inhibitor 2)
- GSK3B (glycogen synthase kinase 3 beta)
- HAP1 (huntingtin associated protein 1)
- KATNIP (katanin interacting protein)
- KCTD10 (potassium channel tetramerization domain containing 10)
- KCTD17 (potassium channel tetramerization domain containing 17)
- LIMA1 (LIM domain and actin binding 1)
- LPAR1 (lysophosphatidic acid receptor 1)
- LUZP1 (leucine zipper protein 1)
- MARCHF7 (membrane associated ring-CH-type finger 7)
- MNS1 (meiosis specific nuclear structural 1)
- MPHOSPH9 (M-phase phosphoprotein 9)
- PPP1R35 (protein phosphatase 1 regulatory subunit 35)
- RAB10 (RAB10, member RAS oncogene family)
- RAB29 (RAB29, member RAS oncogene family)
- SAXO1 (stabilizer of axonemal microtubules 1)
- SEPTIN7 (septin 7)
- TAPT1 (transmembrane anterior posterior transformation 1)
- TBC1D30 (TBC1 domain family member 30)
- TBC1D7 (TBC1 domain family member 7)
- TESK1 (testis associated actin remodelling kinase 1)
- TMEM216 (transmembrane protein 216)
- TRIM32 (tripartite motif containing 32)
- WDR44 (WD repeat domain 44)
- WRAP73 (WD repeat containing, antisense to TP73)
- YAP1 (Yes1 associated transcriptional regulator)
- ZMYND10 (zinc finger MYND-type containing 10)
